# gastroesophageal reflux disease

Organism: Mus musculus
Source: Rat Genome Database disease ontology annotations
Evidence codes: IAGP association of genotype and phenotype; ISO sequence orthology

Retrograde flow of gastric juice (GASTRIC ACID) and/or duodenal contents (BILE ACIDS; PANCREATIC JUICE) into the distal ESOPHAGUS, commonly due to incompetence of the LOWER ESOPHAGEAL SPHINCTER.

Genes annotated directly (139):
- Deaf1 (DEAF1, transcription factor): ISO from ClinVar PMID:25741868
- Armc9 (armadillo repeat containing 9): ISO from ClinVar PMID:25741868
- Trp63 (transformation related protein 63): IAGP from MouseDO
- Ppfia3 (protein tyrosine phosphatase, receptor type, f polypeptide (PTPRF), interacting protein (liprin), alpha 3): ISO from ClinVar PMID:25741868
- Pepd (peptidase D): ISO from ClinVar PMID:28492532
- Gch1 (GTP cyclohydrolase 1): ISO from ClinVar PMID:23660475
- Megf10 (multiple EGF-like-domains 10): ISO from ClinVar PMID:25741868
- Atn1 (atrophin 1): ISO from ClinVar PMID:30827498
- Hadhb (hydroxyacyl-CoA dehydrogenase trifunctional multienzyme complex subunit beta): ISO from ClinVar PMID:25741868
- Mbtps2 (membrane-bound transcription factor peptidase, site 2): ISO from ClinVar PMID:28492532
- Smc1a (structural maintenance of chromosomes 1A): ISO from ClinVar PMID:17273969
- Pprc1 (peroxisome proliferative activated receptor, gamma, coactivator-related 1): ISO from ClinVar PMID:25741868
- Hnrnpk (heterogeneous nuclear ribonucleoprotein K): ISO from ClinVar PMID:25741868
- Phip (pleckstrin homology domain interacting protein): ISO from ClinVar PMID:25741868
- Htra1 (HtrA serine peptidase 1): ISO from ClinVar PMID:25741868
- Cacna1e (calcium channel, voltage-dependent, R type, alpha 1E subunit): ISO from ClinVar PMID:17660294
- Ptpn11 (protein tyrosine phosphatase, non-receptor type 11): ISO from ClinVar PMID:11992261
- Grin2b (glutamate receptor, ionotropic, NMDA2B (epsilon 2)): ISO from ClinVar PMID:25741868
- Dync2i1 (dynein 2 intermediate chain 1): ISO from ClinVar PMID:25741868
- Kat6b (K(lysine) acetyltransferase 6B): ISO from ClinVar PMID:28492532
- Ap4s1 (adaptor-related protein complex AP-4, sigma 1): ISO from ClinVar PMID:28492532
- Abl1 (Abl proto-oncogene 1, non-receptor tyrosine kinase): ISO from ClinVar PMID:25741868
- Hdac8 (histone deacetylase 8): ISO from ClinVar PMID:20301283
- Pacs1 (phosphofurin acidic cluster sorting protein 1): ISO from ClinVar PMID:25741868
- Madd (MAP-kinase activating death domain): ISO from ClinVar PMID:25741868
- Kmt2a (lysine (K)-specific methyltransferase 2A): ISO from ClinVar PMID:25741868
- Nf1 (neurofibromin 1): ISO from ClinVar PMID:10712197
- Rps6ka3 (ribosomal protein S6 kinase A3): ISO from ClinVar PMID:25741868
- Mtfmt (mitochondrial methionyl-tRNA formyltransferase): ISO from ClinVar PMID:21907147
- Tac1 (tachykinin 1): ISO from CTD PMID:20616304
- Kras (Kras proto-oncogene, GTPase): ISO from ClinVar PMID:25741868
- Nono (non-POU-domain-containing, octamer binding protein): ISO from ClinVar PMID:25741868
- Pmp22 (peripheral myelin protein 22): ISO from ClinVar PMID:10399754
- Foxg1 (forkhead box G1): ISO from ClinVar PMID:19578037
- Dnmt3a (DNA methyltransferase 3A): ISO from ClinVar PMID:28492532
- Erf (Ets2 repressor factor): ISO from ClinVar PMID:25741868
- Ogt (O-linked N-acetylglucosamine (GlcNAc) transferase (UDP-N-acetylglucosamine:polypeptide-N-acetylglucosaminyl transferase)): ISO from ClinVar PMID:12724313
- Sftpc (surfactant associated protein C): ISO from ClinVar PMID:11893657
- Npc1 (NPC intracellular cholesterol transporter 1): ISO from ClinVar PMID:28492532
- Kcnh1 (potassium voltage-gated channel, subfamily H (eag-related), member 1): ISO from ClinVar PMID:25741868
- Chd4 (chromodomain helicase DNA binding protein 4): ISO from ClinVar PMID:25741868
- Chrnb2 (cholinergic receptor nicotinic beta 2 subunit): ISO from ClinVar PMID:28492532
- Alg1 (ALG1 chitobiosyldiphosphodolichol beta-mannosyltransferase): ISO from ClinVar PMID:17576681
- Sh3bp4 (SH3-domain binding protein 4): ISO from ClinVar PMID:25741868
- Gria3 (glutamate receptor, ionotropic, AMPA3 (alpha 3)): ISO from ClinVar PMID:20716669
- Dnase1l3 (deoxyribonuclease 1-like 3): ISO from ClinVar PMID:25741868
- Tbcd (tubulin-specific chaperone d): ISO from ClinVar PMID:25741868
- Ebf3 (early B cell factor 3): ISO from ClinVar PMID:25741868
- Kcnq2 (potassium voltage-gated channel, subfamily Q, member 2): ISO from ClinVar PMID:12742592
- Pla2g6 (phospholipase A2, group VI): ISO from ClinVar PMID:19138334
- Ddx3x (DEAD box helicase 3, X-linked): ISO from ClinVar PMID:22722829
- Ankrd11 (ankyrin repeat domain 11): ISO from ClinVar PMID:17576681
- Mtor (mechanistic target of rapamycin kinase): ISO from ClinVar PMID:25741868
- Pik3ca (phosphatidylinositol-4,5-bisphosphate 3-kinase catalytic subunit alpha): ISO from ClinVar PMID:25741868
- Cdkl2 (cyclin dependent kinase like 2): ISO from ClinVar PMID:25741868
- Frrs1l (ferric-chelate reductase 1 like): ISO from ClinVar PMID:23056405
- Ngly1 (N-glycanase 1): ISO from ClinVar PMID:25741868
- Gck (glucokinase): ISO from ClinVar PMID:19790256
- Cbl (Cbl proto-oncogene): ISO from ClinVar PMID:24033266
- Chd7 (chromodomain helicase DNA binding protein 7): ISO from ClinVar PMID:16400610
- Asxl3 (ASXL transcriptional regulator 3): ISO from ClinVar PMID:25741868
- Lama1 (laminin, alpha 1): ISO from ClinVar PMID:25741868
- Gatad2b (GATA zinc finger domain containing 2B): ISO from ClinVar PMID:25741868
- Ccl26 (C-C motif chemokine ligand 26): ISO PMID:17900656
- Slc12a2 (solute carrier family 12, member 2): ISO from ClinVar PMID:25741868
- Zc4h2 (zinc finger, C4H2 domain containing): ISO from ClinVar PMID:23623388
- Pura (purine rich element binding protein A): ISO from ClinVar PMID:25741868
- Pla2g2a (phospholipase A2, group IIA (platelets, synovial fluid)): ISO PMID:19672667
- Abcc9 (ATP-binding cassette, sub-family C member 9): ISO from ClinVar PMID:22608503
- Kcna1 (potassium voltage-gated channel, shaker-related subfamily, member 1): ISO from ClinVar PMID:23349320
- Wdr44 (WD repeat domain 44): ISO from ClinVar PMID:25741868
- Ugp2 (UDP-glucose pyrophosphorylase 2): ISO from ClinVar PMID:25741868
- Alg8 (ALG8 alpha-1,3-glucosyltransferase): ISO from ClinVar PMID:23806237
- Scn2a (sodium channel, voltage-gated, type II, alpha): ISO from ClinVar PMID:12620097
- Pogz (pogo transposable element with ZNF domain): ISO from ClinVar PMID:25533962
- Grin1 (glutamate receptor, ionotropic, NMDA1 (zeta 1)): ISO from ClinVar PMID:25741868
- Alpl (alkaline phosphatase, liver/bone/kidney): ISO from ClinVar PMID:25741868
- Snap25 (synaptosomal-associated protein 25): ISO from ClinVar PMID:25741868
- Grin2a (glutamate receptor, ionotropic, NMDA2A (epsilon 1)): ISO from ClinVar PMID:25741868
- Rbbp5 (retinoblastoma binding protein 5, histone lysine methyltransferase complex subunit): ISO from ClinVar PMID:25741868
- Hcfc1 (host cell factor C1): ISO from ClinVar PMID:28492532
- Tlr2 (toll-like receptor 2): ISO PMID:21426732
- Mpo (myeloperoxidase): ISO from ClinVar PMID:15108282
- Tcf4 (transcription factor 4): ISO from ClinVar PMID:16199547
- Dnah11 (dynein, axonemal, heavy chain 11): ISO from ClinVar PMID:25741868
- C3 (complement component 3): ISO from ClinVar PMID:25741868
- Rac3 (Rac family small GTPase 3): ISO from ClinVar PMID:25741868
- Slc35a2 (solute carrier family 35 (UDP-galactose transporter), member A2): ISO from ClinVar PMID:25741868
- Cldn5 (claudin 5): ISO from ClinVar PMID:25741868
- Cacna1a (calcium channel, voltage-dependent, P/Q type, alpha 1A subunit): ISO from ClinVar PMID:26467025
- Neb (nebulin): ISO from ClinVar PMID:25741868
- Tuba1a (tubulin, alpha 1A): ISO from ClinVar PMID:20466733
- Hivep2 (human immunodeficiency virus type I enhancer binding protein 2): ISO from ClinVar PMID:28492532
- Slc6a8 (solute carrier family 6 (neurotransmitter transporter, creatine), member 8): ISO from ClinVar PMID:15154114
- Mipep (mitochondrial intermediate peptidase): ISO from ClinVar PMID:25741868
- Pgap3 (post-GPI attachment to proteins 3): ISO from ClinVar PMID:25741868
- Ypel3 (yippee like 3): ISO from ClinVar PMID:25741868
- Upf3b (UPF3 regulator of nonsense transcripts homolog B (yeast)): ISO from ClinVar PMID:16199547
- Braf (B-Raf proto-oncogene, serine/threonine kinase): ISO from ClinVar PMID:17551924
- Tgfb2 (transforming growth factor, beta 2): ISO from ClinVar PMID:25046559
- Polr3a (polymerase (RNA) III (DNA directed) polypeptide A): ISO from ClinVar PMID:25741868
- Atp1a3 (ATPase, Na+/K+ transporting, alpha 3 polypeptide): ISO from ClinVar PMID:25741868
- Kcnq3 (potassium voltage-gated channel, subfamily Q, member 3): ISO from ClinVar PMID:28492532
- Efemp1 (epidermal growth factor-containing fibulin-like extracellular matrix protein 1): ISO from ClinVar PMID:28492532
- Fgd1 (FYVE, RhoGEF and PH domain containing 1): ISO from ClinVar PMID:11093277
- Actl6a (actin-like 6A): ISO from ClinVar PMID:25741868
- Dnm1l (dynamin 1-like): ISO from ClinVar PMID:20696759
- Smarca4 (SWI/SNF related, matrix associated, actin dependent regulator of chromatin, subfamily a, member 4): ISO from ClinVar PMID:25741868
- Slc20a2 (solute carrier family 20, member 2): ISO from ClinVar PMID:25741868
- Abat (4-aminobutyrate aminotransferase): ISO from CTD PMID:21552517
- Asxl1 (ASXL transcriptional regulator 1): ISO from ClinVar PMID:25741868
- Notch2 (notch 2): ISO from ClinVar PMID:25741868
- Rad21 (RAD21 cohesin complex component): ISO from ClinVar PMID:25741868
- Myo6 (myosin VI): ISO from ClinVar PMID:28492532
- Kat6a (K(lysine) acetyltransferase 6A): ISO from ClinVar PMID:17374998
- Cxcl15 (C-X-C motif chemokine ligand 15): ISO from CTD PMID:18193101
- Cited2 (Cbp/p300-interacting transactivator, with Glu/Asp-rich carboxy-terminal domain, 2): ISO from ClinVar PMID:25741868
- Afg3l2 (AFG3-like AAA ATPase 2): ISO from ClinVar PMID:20725928
- Sptbn4 (spectrin beta, non-erythrocytic 4): ISO from ClinVar PMID:28540413
- Ercc4 (excision repair cross-complementing rodent repair deficiency, complementation group 4): ISO from ClinVar PMID:17183314
- Sdhd (succinate dehydrogenase complex, subunit D, integral membrane protein): ISO from ClinVar PMID:25741868
- Foxp1 (forkhead box P1): ISO from ClinVar PMID:28492532
- Tbck (TBC1 domain containing kinase): ISO from ClinVar PMID:25741868
- Nmnat1 (nicotinamide nucleotide adenylyltransferase 1): ISO from ClinVar PMID:20301475
- Pcgf2 (polycomb group ring finger 2): ISO from ClinVar PMID:25533962
- Zfp469 (zinc finger protein 469): ISO from ClinVar PMID:25741868
- Col1a2 (collagen, type I, alpha 2): ISO from ClinVar PMID:16705691
- Stxbp1 (syntaxin binding protein 1): ISO from ClinVar PMID:18414213
- Nexmif (neurite extension and migration factor): ISO from ClinVar PMID:25741868
- Mks1 (MKS transition zone complex subunit 1): ISO from ClinVar PMID:16415886
- Ptgs2 (prostaglandin-endoperoxide synthase 2): ISO from CTD PMID:21451212
- Nalcn (sodium leak channel, non-selective): ISO from ClinVar PMID:25683120
- Champ1 (chromosome alignment maintaining phosphoprotein 1): ISO from ClinVar PMID:25741868
- Mettl23 (methyltransferase like 23): ISO from ClinVar PMID:25741868
- Col5a1 (collagen, type V, alpha 1): ISO from ClinVar PMID:25741868
- Plaa (phospholipase A2, activating protein): ISO from ClinVar PMID:16199547
- Spop (speckle-type BTB/POZ protein): ISO from ClinVar PMID:25741868
- Gnb2 (guanine nucleotide binding protein (G protein), beta 2): ISO from ClinVar PMID:25741868
- Rac1 (Rac family small GTPase 1): ISO from ClinVar PMID:25741868

Genes annotated directly: ISO from ClinVar (38):
Aff2, Arid1a, Arid1b, Brpf1, Brwd3, Clcn4, Col1a1, Crebbp, Csnk2a1, Ctcf, Dhx9, Dscam, Dyrk1a, Eftud2, Eif2s3x, Eif5a, Frmpd4, Gdi1, Il1rapl1, Kdm5b, Las1l, Mapk8ip3, Myo15a, Nfasc, Npr2,
Nsd2, Pqbp1, Rai1, Rph3a, Scn8a, Shank3, Slc16a2, Slc18a2, Taf1, Tgds, Wdr81, Zbtb18, Zbtb20

Further genes annotated to more specific terms (2):
- Ptger2 (prostaglandin E receptor 2 (subtype EP2))
- Rfc1 (replication factor C (activator 1) 1)

Identifier: DOID:8534
Synonyms: acid reflux; Esophageal Reflux; gastresophageal reflux; Gastric Acid Reflux; Gastric Acid Reflux Disease; Gastro Esophageal Reflux
Parent terms: is a dyskinesia of esophagus
Child terms with annotated genes: cerebellar ataxia, neuropathy, and vestibular areflexia syndrome (1); Esophageal Ulcer (1)
